Organism: Homo sapiens
Source: miEAA, GO Annotations indirect mature

microRNAs (398):
hsa-let-7a-2-3p hsa-let-7a-5p hsa-let-7b-5p hsa-let-7c-3p hsa-let-7c-5p hsa-let-7d-5p hsa-let-7e-5p hsa-let-7f-5p hsa-let-7g-3p hsa-let-7g-5p hsa-let-7i-5p hsa-miR-1-3p hsa-miR-101-3p hsa-miR-103a-3p hsa-miR-105-5p hsa-miR-106a-5p hsa-miR-106b-5p hsa-miR-10a-5p hsa-miR-10b-5p hsa-miR-1180-3p hsa-miR-1193 hsa-miR-122-5p hsa-miR-1237-3p hsa-miR-124-3p hsa-miR-1255b-2-3p
hsa-miR-125a-5p hsa-miR-125b-5p hsa-miR-1260b hsa-miR-127-5p hsa-miR-1271-3p hsa-miR-1273h-3p hsa-miR-1276 hsa-miR-1277-5p hsa-miR-1283 hsa-miR-129-5p hsa-miR-1294 hsa-miR-1295b-5p hsa-miR-1298-3p hsa-miR-1299 hsa-miR-1301-3p hsa-miR-1303 hsa-miR-1323 hsa-miR-136-3p hsa-miR-137-3p hsa-miR-139-5p hsa-miR-140-5p hsa-miR-142-3p hsa-miR-144-3p hsa-miR-149-5p hsa-miR-150-5p
hsa-miR-152-5p hsa-miR-153-3p hsa-miR-15a-5p hsa-miR-15b-5p hsa-miR-16-1-3p hsa-miR-16-5p hsa-miR-17-5p hsa-miR-181a-2-3p hsa-miR-181a-5p hsa-miR-182-3p hsa-miR-186-3p hsa-miR-186-5p hsa-miR-1909-3p hsa-miR-190a-3p hsa-miR-190a-5p hsa-miR-190b-5p hsa-miR-1912-3p hsa-miR-195-5p hsa-miR-196a-5p hsa-miR-196b-5p hsa-miR-197-3p hsa-miR-200c-5p hsa-miR-202-3p hsa-miR-203b-5p hsa-miR-204-5p
hsa-miR-206 hsa-miR-20a-3p hsa-miR-20a-5p hsa-miR-20b-5p hsa-miR-21-5p hsa-miR-2115-3p hsa-miR-2116-3p hsa-miR-2116-5p hsa-miR-218-2-3p hsa-miR-218-5p hsa-miR-22-5p hsa-miR-221-3p hsa-miR-221-5p hsa-miR-222-3p hsa-miR-2392 hsa-miR-24-3p hsa-miR-25-3p hsa-miR-2681-5p hsa-miR-26a-5p hsa-miR-26b-5p hsa-miR-28-5p hsa-miR-298 hsa-miR-302a-3p hsa-miR-302b-3p hsa-miR-302c-3p
hsa-miR-302d-3p hsa-miR-302e hsa-miR-30b-5p hsa-miR-3116 hsa-miR-3120-3p hsa-miR-3126-3p hsa-miR-3130-5p hsa-miR-3139 hsa-miR-3144-3p hsa-miR-3145-3p hsa-miR-3148 hsa-miR-3151-3p hsa-miR-3156-5p hsa-miR-3160-3p hsa-miR-3160-5p hsa-miR-3163 hsa-miR-3190-5p hsa-miR-32-5p hsa-miR-320a-3p hsa-miR-320b hsa-miR-320c hsa-miR-320d hsa-miR-324-5p hsa-miR-328-3p hsa-miR-330-3p
hsa-miR-335-5p hsa-miR-339-5p hsa-miR-33a-3p hsa-miR-340-5p hsa-miR-34a-5p hsa-miR-3606-3p hsa-miR-3606-5p hsa-miR-361-5p hsa-miR-3612 hsa-miR-3614-3p hsa-miR-363-3p hsa-miR-3658 hsa-miR-367-3p hsa-miR-3671 hsa-miR-3678-3p hsa-miR-369-3p hsa-miR-3691-3p hsa-miR-3692-5p hsa-miR-372-3p hsa-miR-373-3p hsa-miR-374a-5p hsa-miR-374b-5p hsa-miR-374c-5p hsa-miR-378j hsa-miR-383-5p
hsa-miR-3926 hsa-miR-3927-3p hsa-miR-3928-5p hsa-miR-3940-5p hsa-miR-3973 hsa-miR-410-3p hsa-miR-412-3p hsa-miR-424-5p hsa-miR-4260 hsa-miR-4263 hsa-miR-4273 hsa-miR-4275 hsa-miR-4310 hsa-miR-4312 hsa-miR-4316 hsa-miR-4319 hsa-miR-432-5p hsa-miR-4421 hsa-miR-4422 hsa-miR-4429 hsa-miR-4433a-3p hsa-miR-4438 hsa-miR-4443 hsa-miR-4455 hsa-miR-4458
hsa-miR-4460 hsa-miR-4482-5p hsa-miR-4489 hsa-miR-449c-3p hsa-miR-4500 hsa-miR-450a-2-3p hsa-miR-4650-3p hsa-miR-4651 hsa-miR-4659a-3p hsa-miR-4659b-3p hsa-miR-4668-3p hsa-miR-4668-5p hsa-miR-4676-5p hsa-miR-4677-5p hsa-miR-4680-3p hsa-miR-4684-5p hsa-miR-4693-3p hsa-miR-4711-3p hsa-miR-4711-5p hsa-miR-4712-3p hsa-miR-4713-5p hsa-miR-4727-3p hsa-miR-4728-3p hsa-miR-4729 hsa-miR-4731-5p
hsa-miR-4732-3p hsa-miR-4735-5p hsa-miR-4760-5p hsa-miR-4764-5p hsa-miR-4768-3p hsa-miR-4769-3p hsa-miR-4772-5p hsa-miR-4782-5p hsa-miR-4783-5p hsa-miR-4790-3p hsa-miR-484 hsa-miR-493-5p hsa-miR-497-5p hsa-miR-498-5p hsa-miR-5003-3p hsa-miR-5011-5p hsa-miR-505-3p hsa-miR-5089-5p hsa-miR-512-3p hsa-miR-513a-3p hsa-miR-513b-3p hsa-miR-513c-3p hsa-miR-516b-5p hsa-miR-519d-3p hsa-miR-520a-3p
hsa-miR-520a-5p hsa-miR-520b-3p hsa-miR-520c-3p hsa-miR-520d-3p hsa-miR-520e-3p hsa-miR-520f-3p hsa-miR-520g-3p hsa-miR-520h hsa-miR-526b-3p hsa-miR-526b-5p hsa-miR-532-3p hsa-miR-541-3p hsa-miR-541-5p hsa-miR-544b hsa-miR-545-3p hsa-miR-548a-3p hsa-miR-548a-5p hsa-miR-548ab hsa-miR-548ad-5p hsa-miR-548ae-3p hsa-miR-548ae-5p hsa-miR-548ah-3p hsa-miR-548aj-3p hsa-miR-548ak hsa-miR-548am-3p
hsa-miR-548am-5p hsa-miR-548ap-5p hsa-miR-548aq-3p hsa-miR-548aq-5p hsa-miR-548ar-3p hsa-miR-548ar-5p hsa-miR-548as-5p hsa-miR-548au-5p hsa-miR-548av-5p hsa-miR-548ay-5p hsa-miR-548az-3p hsa-miR-548b-5p hsa-miR-548bb-5p hsa-miR-548c-3p hsa-miR-548c-5p hsa-miR-548d-5p hsa-miR-548e-3p hsa-miR-548e-5p hsa-miR-548f-3p hsa-miR-548g-3p hsa-miR-548h-5p hsa-miR-548i hsa-miR-548j-3p hsa-miR-548j-5p hsa-miR-548k
hsa-miR-548l hsa-miR-548o-3p hsa-miR-548o-5p hsa-miR-548s hsa-miR-548v hsa-miR-548w hsa-miR-548x-3p hsa-miR-548y hsa-miR-550a-3-5p hsa-miR-550a-3p hsa-miR-550a-5p hsa-miR-550b-2-5p hsa-miR-551b-5p hsa-miR-5572 hsa-miR-5582-3p hsa-miR-5584-5p hsa-miR-5589-3p hsa-miR-5589-5p hsa-miR-559 hsa-miR-5591-3p hsa-miR-5680 hsa-miR-5692b hsa-miR-5692c hsa-miR-5699-3p hsa-miR-5706
hsa-miR-574-5p hsa-miR-575 hsa-miR-576-5p hsa-miR-583 hsa-miR-584-5p hsa-miR-593-3p hsa-miR-597-3p hsa-miR-607 hsa-miR-6073 hsa-miR-6077 hsa-miR-6078 hsa-miR-608 hsa-miR-6083 hsa-miR-6085 hsa-miR-6128 hsa-miR-613 hsa-miR-6132 hsa-miR-615-3p hsa-miR-619-5p hsa-miR-627-5p hsa-miR-640 hsa-miR-643 hsa-miR-650 hsa-miR-6505-5p hsa-miR-6506-5p
hsa-miR-6507-3p hsa-miR-6516-5p hsa-miR-654-5p hsa-miR-655-3p hsa-miR-661 hsa-miR-664b-5p hsa-miR-670-5p hsa-miR-6718-5p hsa-miR-6722-3p hsa-miR-6732-3p hsa-miR-6733-3p hsa-miR-6739-3p hsa-miR-6741-5p hsa-miR-6754-3p hsa-miR-6756-5p hsa-miR-6757-3p hsa-miR-676-5p hsa-miR-6766-5p hsa-miR-6776-5p hsa-miR-6782-5p hsa-miR-6804-5p hsa-miR-6806-3p hsa-miR-6813-5p hsa-miR-6817-5p hsa-miR-6818-3p
hsa-miR-6818-5p hsa-miR-6831-5p hsa-miR-6835-3p hsa-miR-6836-5p hsa-miR-6838-5p hsa-miR-6839-5p hsa-miR-6846-3p hsa-miR-6849-3p hsa-miR-6858-3p hsa-miR-6859-3p hsa-miR-6866-5p hsa-miR-6867-5p hsa-miR-6873-5p hsa-miR-6875-3p hsa-miR-6882-5p hsa-miR-6895-3p hsa-miR-7-5p hsa-miR-708-5p hsa-miR-7112-3p hsa-miR-7151-3p hsa-miR-7156-5p hsa-miR-7157-5p hsa-miR-7161-3p hsa-miR-7162-3p hsa-miR-758-5p
hsa-miR-770-5p hsa-miR-7853-5p hsa-miR-8054 hsa-miR-8061 hsa-miR-8066 hsa-miR-8069 hsa-miR-8073 hsa-miR-8086 hsa-miR-875-3p hsa-miR-875-5p hsa-miR-877-3p hsa-miR-877-5p hsa-miR-885-3p hsa-miR-888-5p hsa-miR-892a hsa-miR-9-3p hsa-miR-924 hsa-miR-92a-3p hsa-miR-92b-3p hsa-miR-93-5p hsa-miR-933 hsa-miR-935 hsa-miR-98-5p

microRNA set: deubiquitinase activity (GO:0101005)
